protein auto-ADP-ribosylation
Xenopus laevis, Gene Ontology annotations

The ADP-ribosylation by a protein of one or more of its own amino acid residues, or residues on an identical protein.

Identifier: GO:0070213
Synonyms: protein amino acid auto-ADP-ribosylation
Parent terms: is a post-translational protein modification
Aspect: biological process
Evidence codes: ISS sequence or structural similarity

Genes annotated directly (1):
- parp1.L (poly(ADP-ribose) polymerase 1 L homeolog): acts upstream of or within, ISS
